SIHN006
Homo sapiens, Enrichr library Tissue Protein Expression from ProteomicsDB

Set type: proteins with high abundance in a cell line or tissue by mass spectrometry
Resource: https://www.proteomicsdb.org/

Genes (301):
ABHD1, ACAD10, ACBD5, ADAM21, ADAMTSL3, ADCK5, ADCY3, ADCYAP1R1, ALG1, AMIGO1, ANAPC7, ANP32D, ANXA2R, ASB8, AZI2, BBS10, BCORP1, BDH1, BEX4, BRAT1, C22orf15, C5orf63, C8orf76, CACNA1F, CAMK2B,
CATR1, CCNB1, CCNQ, CCNT1, CCNT2, CDIPT, CEBPG, CER1, CERS5, CHPT1, CIB2, CLTCL1, CSTL1, CTTNBP2NL, CXCR3, CYP4Z2P, DAOA, DCAF7, DCSTAMP, DCTPP1, DDR2, DEPDC7, DHRS12, DHRS2, DHRS7C,
DIPK1A, DLAT, DLX1, DLX3, DMRTA1, DORIP1, DPAGT1, DYM, DYNC2H1, DYNLT2B, DYNLT4, E2F3, EFCAB11, EGFL8, EIF2AK1, EPDR1, EPHA3, EPHB3, EWSR1, F2RL2, FADS1, FAM107A, FAM182A, FAM216A, FAM43B,
FAM8A1, FANCA, FANCD2, FAR1, FBXO15, FDFT1, FECH, FRY, FUBP3, GAMT, GEMIN5, GPR174, GPR75, GRID2IP, GRSF1, GSC2, GTF2I, HCN2, HEATR6, HHAT, HIPK3, HMX2, HOXB7, HOXC12, HOXC5,
HRH2, HS3ST6, HSF2, HSFX1, HSPB9, IFNAR2, IFNB1, IFNGR2, IL15, IL1RAPL2, IL20RA, IL33R, IL5, INSC, INSM1, IQCH, JAGN1, KCNF1, KCNJ12, KCNMB3, KLF11, KLF7, KLHL2, KLHL32, KNTC1,
KRABD1, KRT84, KRTAP19-5, LACTBL1, LAMA3, LCE3D, LINC00336, LINC01546, MAGEB10, MAP3K4, MBOAT1, MED1, MLST8, MMD2, MNAT1, MR1, MSX1, MTRFR, MYADM, MYO5B, MYO5C, NAT9, NCAPG2, NEFM, NELL1,
NEUROG2, NIN, NKX2-3, NLGN4Y, NLK, NPBWR2, NSUN5P2, NUMA1, OAZ1, OCSTAMP, OLIG1, OR10G2, OR2B2, OR2Z1, OR4S2, OR51G2, OR6T1, OR7D4, OSBPL8, P2RY4, P3H4, PAN3, PCDHGA7, PDE11A, PDGFRB,
PDHA1, PDPK1, PDZD9, PEX10, PGBD4, PIERCE1, PIGM, PITX3, PKD1L3, PLEKHN1, PMS1, PNPLA5, POLH, POLR2M, PPP4R3A, PRKACB, PROP1, PTAR1, PTCHD1, PTTG3P, RAB17, RAX, RCOR1, RFC3, RGL2,
RGS7, RIMBP2, RIMBP3, RIMS3, RNF103, RNF139, RRM2, RSF1, SACK1D, SACS, SCD, SIAH2, SIGLEC12, SIK3, SLC14A2, SLC16A7, SLC22A1, SLC25A17, SLC25A41, SLC35A1, SLC35C1, SLC35D2, SLC47A2, SLC5A6, SLC61A1,
SLC9C2, SMG1, SNAPC2, SNTG1, SOST, SPG7, SPNS3, SSX2, ST7, STK16, STK26, SYNPR, SYVN1, TAAR9, TAC1, TAS2R38, TBC1D25, TBC1D5, TBC1D8, TCHH, TEC, TELO2, TESK1, TESK2, TEX9,
THAP2, THAP8, TIMM9, TLR4, TM7SF2, TMEM147, TMEM154, TMEM161A, TMEM164, TMEM165, TMEM185A, TNMD, TRBC1, TUBA4B, TWIST1, TXNIP, UBE3B, UQCRH, VGLL3, VMP1, VPS35L, WNK3, WNT3, WSB2, XXYLT1,
ZBTB25, ZBTB41, ZDHHC16, ZFY, ZMAT3, ZMYND10, ZMYND19, ZNF146, ZNF154, ZNF17, ZNF266, ZNF30, ZNF324, ZNF367, ZNF425, ZNF426, ZNF469, ZNF543, ZNF552, ZNF648, ZNF69, ZNF736, ZNF765, ZNF83, ZNF879,
ZSWIM7
